phosphatidylinositol phospholipase C activity
Rattus norvegicus, Gene Ontology annotations

Catalysis of the reaction: a 1,2-diacyl-sn-glycero-3-phospho-(1D-myo-inositol) + H2O = 1D-myo-inositol 1-phosphate + a 1,2-diacyl-sn-glycerol + H+.

Identifier: GO:0120548
Synonyms: phosphatidylinositol phospholipase C-type activity
Parent terms: is a C-type glycerophospholipase activity
Aspect: molecular function
Evidence codes: EXP inferred from experiment; IEA electronic annotation; ISO sequence orthology; ISS sequence or structural similarity

Genes annotated directly (7):
- Plcb1 (phospholipase C beta 1): enables, EXP PMID:8454637; IEA
- Plcb2 (phospholipase C, beta 2): enables, ISS; IEA; ISO
- Plcb3 (phospholipase C beta 3): enables, EXP PMID:8454637; IEA
- Plcb4 (phospholipase C, beta 4): enables, ISS; IEA
- Plcd1 (phospholipase C, delta 1): enables, ISS; IEA; ISO
- Plcd4 (phospholipase C, delta 4): enables, ISS; IEA; ISO
- Plcg1 (phospholipase C, gamma 1): enables, EXP PMID:7531435; IEA
